cellular response to L-glutamate
Homo sapiens, Gene Ontology annotations

Any process that results in a change in state or activity of a cell (in terms of movement, secretion, enzyme production, gene expression, etc.) as a result of a L-glutamate(1-) stimulus.

Identifier: GO:1905232
Parent terms: is a cellular response to amino acid stimulus; is a cellular response to nitrogen compound; is a cellular response to oxygen-containing compound; is a response to L-glutamate
Aspect: biological process
Evidence codes: IEA electronic annotation; ISS sequence or structural similarity

Genes annotated directly (1):
- FYN (FYN proto-oncogene, Src family tyrosine kinase): involved in, IEA; ISS PMID:17526495

Genes annotated directly: involved in, IEA (7):
BAIAP2, BCL11A, PRKN, AMIGO1, GRIN2D, HPCA, GRIA1
